# cohesin complex

Organism: Rattus norvegicus
Source: Gene Ontology annotations
Aspect: cellular component
Evidence codes: IBA biological aspect of ancestor; IEA electronic annotation; ISO sequence orthology

A protein complex that is required for sister chromatid cohesion in eukaryotes. The cohesin complex forms a molecular ring complex, and is composed of structural maintenance of chromosomes (SMC) and kleisin proteins. For example, in yeast, the complex is composed of the SMC proteins Smc1p and Smc3p, and the kleisin protein Scc1p. In vertebrates, the complex is composed of the SMC1 (SMC1A or SMC1B) and SMC3 heterodimer attached via their hinge domains to a kleisin (RAD21, REC8 or RAD21L) which links them, and one STAG protein (STAG1, STAG2 or STAG3).

Genes annotated directly (8):
- Rad21 (RAD21 cohesin complex component): part of, IEA; ISO
- Rad21l1 (RAD21 cohesin complex component like 1): part of, IEA
- Rec8 (REC8 meiotic recombination protein): part of, IEA
- Smc1a (structural maintenance of chromosomes 1A): part of, IEA; ISO
- Smc1b (structural maintenance of chromosomes 1B): part of, IEA
- Smc3 (structural maintenance of chromosomes 3): part of, ISO
- Stag1 (STAG1 cohesin complex component): part of, IBA; IEA; ISO
- Stag2 (STAG2 cohesin complex component): part of, IBA; IEA; ISO

Further genes annotated to more specific terms (3):
Sgo1, Sgo2, Stag3

Identifier: GO:0008278
Synonyms: SMC/kleisin ring complex
Parent terms: is a protein-containing complex; part of chromosome
Child terms with annotated genes: mitotic cohesin complex (6); meiotic cohesin complex (6)
